Organism: Xenopus laevis
Source: Alliance of Genome Resources disease annotations
Evidence codes: IEA electronic annotation

Associated genes (2):
- sox9.L (SRY-box 9 L homeolog): implicated via orthology, IEA based on SOX9 (Hsa)
- sox9.S (SRY-box 9 S homeolog): implicated via orthology, IEA based on SOX9 (Hsa)

Disease: 46,XY sex reversal 10
A 46 XY sex reversal characterized by an XY karyotype, phenotypically female genitalia and failure to develop secondary sexual characteristics at puberty including menstruation that has material basis in heterozygous deletion of a region upstream of the SOX9 gene on chromosome 17q24.
Identifier: DOID:0111775
Synonyms: chromosome 17q24 deletion syndrome; SRXY10
Parent terms: is a autosomal dominant disease; is a chromosomal deletion syndrome; is a 46,XY complete gonadal dysgenesis
